# resistance to chemicals: decreased (amitriptyline)

Organism: Saccharomyces cerevisiae S288C
Source: Saccharomyces Genome Database phenotype annotations

Genes whose perturbation gives this phenotype (182):
- YRA1: null, heterozygous diploid, systematic mutation set PMID:14718172
- LCB1: null, heterozygous diploid, systematic mutation set PMID:14718172
- ECT1: null, heterozygous diploid, systematic mutation set PMID:14718172
- GPB1: null, heterozygous diploid, systematic mutation set PMID:14718172
- DOP1: null, heterozygous diploid, systematic mutation set PMID:14718172
- KRI1: null, heterozygous diploid, systematic mutation set PMID:14718172
- PFA3: null, heterozygous diploid, systematic mutation set PMID:14718172
- TDH1: null, homozygous diploid, systematic mutation set PMID:24360837
- VPS30: null, homozygous diploid, systematic mutation set PMID:24360837
- MIG2: null, heterozygous diploid, systematic mutation set PMID:14718172
- RRP8: null, homozygous diploid, systematic mutation set PMID:24360837
- LSM2: null, heterozygous diploid, systematic mutation set PMID:14718172
- KIN3: null, heterozygous diploid, systematic mutation set PMID:14718172
- LAA1: null, homozygous diploid, systematic mutation set PMID:24360837
- VPS35: null, homozygous diploid, systematic mutation set PMID:24360837
- PIK1 (1-phosphatidylinositol 4-kinase): null, heterozygous diploid, systematic mutation set PMID:24360837
- YLR112W: null, heterozygous diploid, systematic mutation set PMID:14718172
- NEL1: null, heterozygous diploid, systematic mutation set PMID:14718172
- COX17: null, heterozygous diploid, systematic mutation set PMID:14718172
- YLR280C: null, heterozygous diploid, systematic mutation set PMID:14718172
- AKR1: null, heterozygous diploid, systematic mutation set PMID:14718172
- MOT2: null, heterozygous diploid, systematic mutation set PMID:14718172
- SEC61: null, heterozygous diploid, systematic mutation set PMID:14718172
- DUG1: null, heterozygous diploid, systematic mutation set PMID:14718172
- FMT1: null, heterozygous diploid, systematic mutation set PMID:14718172
- BNI1: null, heterozygous diploid, systematic mutation set PMID:14718172
- ECI1 (dodecenoyl-CoA isomerase): null, heterozygous diploid, systematic mutation set PMID:14718172
- EMC1: null, heterozygous diploid, systematic mutation set PMID:14718172
- HCR1: null, homozygous diploid, systematic mutation set PMID:24360837
- SDO1: null, heterozygous diploid, systematic mutation set PMID:14718172
- RSM25: null, heterozygous diploid, systematic mutation set PMID:14718172
- RFT1: null, heterozygous diploid, systematic mutation set PMID:14718172
- BRO1: null, homozygous diploid, systematic mutation set PMID:24360837
- VPS41: null, heterozygous diploid, systematic mutation set PMID:14718172
- NKP2: null, heterozygous diploid, systematic mutation set PMID:14718172
- YOR131C: null, heterozygous diploid, systematic mutation set PMID:14718172
- YLR140W: null, heterozygous diploid, systematic mutation set PMID:14718172
- SNF8: null, homozygous diploid, systematic mutation set PMID:24360837
- VPS13: null, homozygous diploid, systematic mutation set PMID:24360837
- MCT1: null, heterozygous diploid, systematic mutation set PMID:14718172
- NCP1: null, heterozygous diploid, systematic mutation set PMID:14718172
- BUD6: null, heterozygous diploid, systematic mutation set PMID:14718172
- HSV2: null, heterozygous diploid, systematic mutation set PMID:14718172
- RPB2: null, heterozygous diploid, systematic mutation set PMID:14718172
- CKB2: null, heterozygous diploid, systematic mutation set PMID:14718172; null, homozygous diploid, systematic mutation set PMID:24360837
- VPS38: null, homozygous diploid, systematic mutation set PMID:24360837
- ADG3: null, heterozygous diploid, systematic mutation set PMID:14718172
- MVP1: null, homozygous diploid, systematic mutation set PMID:24360837
- VPS4: null, homozygous diploid, systematic mutation set PMID:24360837
- MRPL15: null, heterozygous diploid, systematic mutation set PMID:14718172
- VID22: null, heterozygous diploid, systematic mutation set PMID:14718172
- PRK1 (serine/threonine protein kinase PRK1): null, heterozygous diploid, systematic mutation set PMID:14718172
- IVY1: null, heterozygous diploid, systematic mutation set PMID:14718172
- CDA2: null, heterozygous diploid, systematic mutation set PMID:14718172
- STP22: null, homozygous diploid, systematic mutation set PMID:24360837
- YGR190C: null, heterozygous diploid, systematic mutation set PMID:14718172
- TRE2: null, heterozygous diploid, systematic mutation set PMID:14718172
- SFH1: null, heterozygous diploid, systematic mutation set PMID:14718172
- YIL012W: null, heterozygous diploid, systematic mutation set PMID:14718172
- RPL32: null, heterozygous diploid, systematic mutation set PMID:14718172
- SMY1: null, heterozygous diploid, systematic mutation set PMID:14718172
- HSP60: null, heterozygous diploid, systematic mutation set PMID:14718172
- PEP8: null, homozygous diploid, systematic mutation set PMID:24360837
- CHA1: null, heterozygous diploid, systematic mutation set PMID:14718172
- TRS23: null, heterozygous diploid, systematic mutation set PMID:14718172
- ERP4: null, heterozygous diploid, systematic mutation set PMID:14718172
- SHB17 (sedoheptulose-bisphosphatase): null, heterozygous diploid, systematic mutation set PMID:14718172
- MRX20: null, heterozygous diploid, systematic mutation set PMID:14718172
- YPL238C: null, heterozygous diploid, systematic mutation set PMID:14718172
- YIL032C: null, heterozygous diploid, systematic mutation set PMID:14718172
- NTF2: null, heterozygous diploid, systematic mutation set PMID:14718172
- UBP15: null, heterozygous diploid, systematic mutation set PMID:14718172
- SNX41: null, heterozygous diploid, systematic mutation set PMID:14718172
- SPO22: null, heterozygous diploid, systematic mutation set PMID:14718172
- ATG39: null, heterozygous diploid, systematic mutation set PMID:14718172
- SEC72: null, heterozygous diploid, systematic mutation set PMID:14718172
- RPB3: null, heterozygous diploid, systematic mutation set PMID:14718172
- HPT1: null, heterozygous diploid, systematic mutation set PMID:14718172
- MMS21 (SUMO ligase MMS21): null, heterozygous diploid, systematic mutation set PMID:14718172
- GEF1: null, homozygous diploid, systematic mutation set PMID:24360837
- RSC4: null, heterozygous diploid, systematic mutation set PMID:14718172
- VPS65: null, heterozygous diploid, systematic mutation set PMID:14718172
- CBR1: null, heterozygous diploid, systematic mutation set PMID:14718172
- RPS19B: null, heterozygous diploid, systematic mutation set PMID:14718172
- RPS8A: null, heterozygous diploid, systematic mutation set PMID:14718172
- MGP12: null, heterozygous diploid, systematic mutation set PMID:14718172
- NPR3: null, heterozygous diploid, systematic mutation set PMID:14718172
- RSC2: null, heterozygous diploid, systematic mutation set PMID:14718172
- SKN1: null, heterozygous diploid, systematic mutation set PMID:14718172
- RCY1 (Rcy1p): null, heterozygous diploid, systematic mutation set PMID:14718172
- SMM1: null, heterozygous diploid, systematic mutation set PMID:24360837
- YLR379W: null, heterozygous diploid, systematic mutation set PMID:14718172
- PSG1: null, heterozygous diploid, systematic mutation set PMID:14718172
- CDC50: null, heterozygous diploid, systematic mutation set PMID:14718172
- PIG2 (putative protein phosphatase regulator PIG2): null, heterozygous diploid, systematic mutation set PMID:14718172
- KHA1: null, homozygous diploid, systematic mutation set PMID:24360837
- YGR226C: null, heterozygous diploid, systematic mutation set PMID:14718172
- BUD20: null, heterozygous diploid, systematic mutation set PMID:14718172
- SWH1: null, heterozygous diploid, systematic mutation set PMID:14718172
- YKL111C: null, heterozygous diploid, systematic mutation set PMID:14718172
- YBL071C: null, heterozygous diploid, systematic mutation set PMID:14718172
- GFD2: null, heterozygous diploid, systematic mutation set PMID:14718172
- XDJ1: null, heterozygous diploid, systematic mutation set PMID:14718172
- YNL296W: null, heterozygous diploid, systematic mutation set PMID:14718172
- SWR1: null, heterozygous diploid, systematic mutation set PMID:14718172
- YNL190W: null, heterozygous diploid, systematic mutation set PMID:14718172
- KXD1: null, heterozygous diploid, systematic mutation set PMID:14718172
- APS1: null, heterozygous diploid, systematic mutation set PMID:14718172
- KTR4: null, heterozygous diploid, systematic mutation set PMID:14718172
- RRT2: null, homozygous diploid, systematic mutation set PMID:24360837
- PIG1: null, heterozygous diploid, systematic mutation set PMID:14718172
- GDT1: null, heterozygous diploid, systematic mutation set PMID:14718172
- RPB7: null, heterozygous diploid, systematic mutation set PMID:14718172
- PRO1: null, heterozygous diploid, systematic mutation set PMID:14718172
- FYV10: null, heterozygous diploid, systematic mutation set PMID:14718172
- NUP57: null, heterozygous diploid, systematic mutation set PMID:14718172
- TIM44 (protein translocase subunit TIM44): null, heterozygous diploid, systematic mutation set PMID:14718172
- RPS18A: null, homozygous diploid, systematic mutation set PMID:24360837
- DNA2: null, heterozygous diploid, systematic mutation set PMID:14718172
- NNT1: null, heterozygous diploid, systematic mutation set PMID:14718172
- VPS20: null, homozygous diploid, systematic mutation set PMID:24360837
- DOT5: null, heterozygous diploid, systematic mutation set PMID:24360837
- MSN5: null, heterozygous diploid, systematic mutation set PMID:14718172
- YLR279W: null, heterozygous diploid, systematic mutation set PMID:14718172
- PDX1: null, heterozygous diploid, systematic mutation set PMID:14718172
- RPA14: null, heterozygous diploid, systematic mutation set PMID:14718172
- SUI3: null, heterozygous diploid, systematic mutation set PMID:14718172
- YPQ2 (Ypq2p): null, heterozygous diploid, systematic mutation set PMID:14718172
- MKK1 (mitogen-activated protein kinase kinase MKK1): null, heterozygous diploid, systematic mutation set PMID:14718172
- YGL199C: null, homozygous diploid, systematic mutation set PMID:24360837
- ACA1: null, heterozygous diploid, systematic mutation set PMID:14718172
- UBA2: null, heterozygous diploid, systematic mutation set PMID:14718172
- FCP1: null, heterozygous diploid, systematic mutation set PMID:14718172
- RPS9B: null, homozygous diploid, systematic mutation set PMID:24360837
- GID11 (Gid11p): null, heterozygous diploid, systematic mutation set PMID:14718172
- YLR111W: null, heterozygous diploid, systematic mutation set PMID:14718172
- INN1: null, heterozygous diploid, systematic mutation set PMID:14718172
- TOM71: null, heterozygous diploid, systematic mutation set PMID:14718172
- TFB1: null, heterozygous diploid, systematic mutation set PMID:14718172
- COG1: null, heterozygous diploid, systematic mutation set PMID:14718172
- VPS29: null, homozygous diploid, systematic mutation set PMID:24360837
- PAC2: null, heterozygous diploid, systematic mutation set PMID:14718172
- VPS74: null, heterozygous diploid, systematic mutation set PMID:14718172; null, homozygous diploid, systematic mutation set PMID:24360837
- YLR282C: null, heterozygous diploid, systematic mutation set PMID:14718172
- IDP2: null, heterozygous diploid, systematic mutation set PMID:14718172
- GFA1: null, heterozygous diploid, systematic mutation set PMID:14718172
- MON2 (Mon2p): null, heterozygous diploid, systematic mutation set PMID:24360837
- TIM54: null, heterozygous diploid, systematic mutation set PMID:24360837
- IPT1: null, heterozygous diploid, systematic mutation set PMID:14718172; null, homozygous diploid, systematic mutation set PMID:24360837
- MNL2: null, homozygous diploid, systematic mutation set PMID:24360837
- RPL31A: null, heterozygous diploid, systematic mutation set PMID:24360837
- SEC16: null, heterozygous diploid, systematic mutation set PMID:14718172
- EAF1: null, heterozygous diploid, systematic mutation set PMID:14718172
- GUF1: null, heterozygous diploid, systematic mutation set PMID:14718172
- CRM1: null, heterozygous diploid, systematic mutation set PMID:14718172
- MEH1: null, heterozygous diploid, systematic mutation set PMID:14718172
- YLR255C: null, heterozygous diploid, systematic mutation set PMID:14718172
- ACT1: null, heterozygous diploid, systematic mutation set PMID:24360837
- RSO55: null, heterozygous diploid, systematic mutation set PMID:14718172
- ACH1: null, heterozygous diploid, systematic mutation set PMID:14718172
- HOR7: null, heterozygous diploid, systematic mutation set PMID:14718172
- CDC12: null, heterozygous diploid, systematic mutation set PMID:14718172
- DFG10: null, heterozygous diploid, systematic mutation set PMID:14718172; null, heterozygous diploid, systematic mutation set PMID:24360837
- NEO1: null, heterozygous diploid, systematic mutation set PMID:14718172; null, heterozygous diploid, systematic mutation set PMID:24360837
- CAN1: null, heterozygous diploid, systematic mutation set PMID:14718172
- GPP1: null, heterozygous diploid, systematic mutation set PMID:14718172
- VAM10: null, homozygous diploid, systematic mutation set PMID:24360837
- UTP4: null, heterozygous diploid, systematic mutation set PMID:14718172
- THS1: null, heterozygous diploid, systematic mutation set PMID:14718172
- VPS28 (ESCRT-I subunit protein VPS28): null, homozygous diploid, systematic mutation set PMID:24360837
- ABF1 (DNA-binding protein ABF1): null, heterozygous diploid, systematic mutation set PMID:14718172
- GYP1: null, heterozygous diploid, systematic mutation set PMID:14718172; null, homozygous diploid, systematic mutation set PMID:24360837
- PSD1: null, heterozygous diploid, systematic mutation set PMID:14718172
- IMH1: null, heterozygous diploid, systematic mutation set PMID:14718172
- RSC8: null, heterozygous diploid, systematic mutation set PMID:14718172
- MRX6: null, heterozygous diploid, systematic mutation set PMID:14718172; null, homozygous diploid, systematic mutation set PMID:24360837
- MPD1 (protein disulfide isomerase MPD1): null, heterozygous diploid, systematic mutation set PMID:14718172
- RPS29A: null, heterozygous diploid, systematic mutation set PMID:14718172
- VPS36: null, homozygous diploid, systematic mutation set PMID:24360837
- SNF7: null, heterozygous diploid, systematic mutation set PMID:14718172
- RPS13: null, heterozygous diploid, systematic mutation set PMID:14718172
- CKB1: null, homozygous diploid, systematic mutation set PMID:24360837

Parent terms: is a resistance to chemicals: decreased
